# decreased protein level during cellular response to menadione

Organism: Schizosaccharomyces pombe
Source: PomBase single-locus phenotype annotations

A cell phenotype observed in the vegetative growth phase of the life cycle in which the amount of protein measured in a cell during a cellular response to menadione is lower than normal. Total protein or a specific protein may be affected.

Genes whose perturbation gives this phenotype (4):
- gsa1 (glutathione synthetase large and small subunit Gsa1): gsa1--365--234 (partial_nucleotide_deletion, Not assayed or wild type, reporter gene assay) PMID:15529002
- pap1 (DNA-binding transcription factor, oxidative stress-responsive Pap1/Caf3): pap1delta (deletion, reporter gene assay) PMID:15135546; pap1delta (deletion, reporter gene assay) PMID:16554715; pap1delta (deletion, reporter gene assay) PMID:17668038
- trr1 (thioredoxin reductase Trr1): trr1-pYUTR40 (partial_nucleotide_deletion, Not assayed or wild type, reporter gene assay) PMID:16554715
- trx1 (thioredoxin Trx1): trx1-promoter(-1--987) (partial_nucleotide_deletion, Not assayed or wild type, reporter gene assay) PMID:12018855

Identifier: FYPO:0004007
Synonyms: decreased protein level during cellular response to menadione during vegetative growth; reduced protein level during cellular response to menadione
Parent terms: is a decreased protein level during vegetative growth
